GO term: negative regulation of nephron tubule epithelial cell differentiation
Species: Canis lupus familiaris
Database: Gene Ontology annotations
Description: Any process that decreases the frequency, rate or extent of nephron tubule epithelial cell differentiation.
Identifier: GO:0072183
Parent terms: is a regulation of nephron tubule epithelial cell differentiation; is a negative regulation of kidney development; is a negative regulation of epithelial cell differentiation involved in kidney development
Regulates: negatively regulates nephron tubule epithelial cell differentiation
Aspect: biological process
Evidence codes: IEA electronic annotation

Genes annotated directly (1):
- OSR1 (odd-skipped related transcription factor 1): involved in, IEA
